# histone H4K12ac reader activity

Organism: Gallus gallus
Source: Gene Ontology annotations
Aspect: molecular function
Evidence codes: IEA electronic annotation

A histone reader that recognizes a histone H4 acetylated at lysine 12.

Genes annotated directly (1):
- BRD2 (bromodomain containing 2): enables, IEA

Identifier: GO:0140011
Parent terms: is a histone H4 reader activity
